# SNU1077

Organism: Homo sapiens
Source: Harmonizome dataset CCLE Cell Line Gene CNV Profiles
Set type: cell line
Association: gene-cell line associations by copy number variation of gene across cell lines
Measurement: copy number variation by microarray

cell line derived from endometrium (Cancer Cell Line Encyclopedia)

High copy number (446):
LATS1, ZDHHC14, ZNF45, LOC100505715, ZNF404, MINAR2, MIR4633, ISOC1, ZNF576, ZNF575, SRRM5, ZNF428, CADM4, ETHE1, IRGC, ZNF283, PLAUR, IRGQ, PINLYP, XRCC1, MIR4460, ADAMTS19, FNIP1, RAPGEF6, PHLDB3,
LYPD3, TEX101, PRG1, CD177, LYRM7, HINT1, CDC42SE2, CHSY3, PIP5K1B, SLC27A6, SMG9, KCNN4, LYPD5, MCF2L, PHAX, SPMIP10, FBN2, PRRC1, CTXN3, MEGF10, UBE2MP1, GRAMD2B, ALDH7A1, C5orf63, MARCHF3,
LMNB1, SLC12A2-DT, SLC12A2, FGF5, ADGRB3, SNX29P2, RNA5SP411, LINC02167, MSH6, ZNF608, TSTD3P, PRDM8, MCHR2-AS1, COQ3, PNISR, USP45, FAXC, KRTAP4-7, PRDM13, SPAG16, CCNC, MCHR2, NDUFAF4, GPR63, FHL5,
UFL1, MIR4643, POU3F2, CFAP299, FBXL4, TSG1, EPHA7, MMS22L, KLHL32, RLN2, ANTXR2, MIR2113, MANEA, SIM1, MIR4464, BACH2, CFAP206, AKIRIN2, ORC3, GJA10, LYRM2, MDN1, LINC01590, C6orf163, SMIM8,
SPACA1, CPA6, SLC35A1, RARS2, MAP3K7, CASP8AP2, RAB4B, MIA-RAB4B, EGLN2, RAB4B-EGLN2, MIA, PNRC1, SRSF12, PM20D2, GABRR1, COQ8B, NUMBL, HTR1E, CGA, ZNF292, GJB7, RRAGD, UBE2J1, FUT9, DNAJC7,
CNP, ANKRD6, ACTMAP, ITPKC, SNRPA, CYP2A6, GABRR2, GRIK2, RNGTT, SNHG5, SNORD50A, SNORD50B, TBX18, RIPPLY2, CEP162, MRAP2, SYNCRIP, NTN5, CA11, DBP, RPL18, SPHK2, SNX14, SPACA4, SACK1E,
BCAT2, FUT2BP, CYTH2, LMTK3, ODAD4, KLHL11, KLHL10, PRSS35, CNR1, CYB5R4, KCNJ14, GRWD1, GRIN2D, EIF1, ZNF267, ARMC5, COX6A2, ZNF843, ITGAD, TGFB1I1, SLC5A2, HSD17B14, NT5E, RASIP1, MAMSTR,
IZUMO1, FUT1, FGF21, FUT2, ACLY, CHGB, TRMT6, LRRN4, FERMT1, CRLS1, MCM8, CXCL17, CIC, LIPE, CNFN, MEGF8, PRR19, TMEM145, PAFAH1B3, LTA, NT5C3B, SHLD1, RWDD2A, PGM3, SNAP91,
KRT17, KRT42P, KRT16, HCP5, GAST, AHSP, YBX3P1, RUSF1, ITGAX, ITGAM, TENT5A, ATP6V1G2-DDX39B, DDX39B, MCCD1, SNORD117, PLEKHA4, PPP1R15A, BCKDK, PYDC1, FUS, KAT8, PRSS36, PYCARD, PRSS8, TRIM72,
HAP1, UBE3D, DOP1A, AIF1, KRABD5, LTB, LST1, NCR3, TNF, ME1, CLUHP3, CEACAM1, CEACAM8, BLVRB, LOC146481, SNORD84, ATP6V1G2, NFKBIL1, P3H4, FKBP10, ZNF750, GSK3A, ERF, CYP2A13, SAPCD1,
VWA7, JUP, HCG26, ZNF526, ASCC3, DEDD2, LINC00662, BAG6, TULP2, SNORA38, VKORC1, ZNF668, ZNF646, PRSS53, PRRC2A, MICB, CYP2F1, FN3K, APOM, PSG7, ZNF574, GRIK5, SERTAD3, LOC100130700, TMEM91,
EXOSC5, B9D2, LTBP4, FN3KRP, IBTK, LOC100862671, CCDC97, HNRNPUL1, AXL, CLIC1, MPIG6B, DDAH2, MSH5, MSH5-SAPCD1, LOC283914, ATP1A3, RABAC1, TBCD, AGMO, POU2F2, MIR4323, LOC100505622, RAB40B, CSNK2B, GPANK1,
LY6G5B, C6orf47, MIR4646, LY6G5C, SERTAD1, PRX, HIPK4, PLD3, LY6G6D, LY6G6F, LY6G6C, LY6G6E, ABHD16A, ERICH4, TGFB1, DMAC2, B3GNT8, BCKDHA, CYP2G1P, STX4, SHKBP1, FFAR3, CEACAM7, SLC7A5P1, TPBG,
SPN, QPRT, PSG2, RPS19, CD79A, DMRTC2, LYPD4, ARHGEF1, ZNF829, CEACAM3, PSG3, FBXL19-AS1, CTF1, BCL7C, MIR762, MIR4519, CYP2S1, PSG6, C19orf47, MIR641, CCNP, CEACAM21, TTC9B, HSD3B7, STX1B,
ORAI3, SETD1A, PSG4, FBXL19, CEACAM5, CEACAM4, LOC730183, CYP2B6, ZNF629, CFAP119, RNF40, PHKG2, CORO1A, LOC613037, C16orf54, ZG16, SLC6A10P, MAZ, PRRT2, KIF22, PSG11, OSBPL10-AS1, TAOK2, TMEM219, FIMP1,
TLCD3B, ALDOA, HIRIP3, DOC2A, INO80E, ZNF568, ZNF345, FBRS, SNORA30, SRCAP, MAP3K10, CYP2B7P, CDIPTOSP, CDIPT, MVP, PAGR1, SEZ6L2, ASPHD1, METRNL, PDCD6IP, STT3B, SPTBN4, KCTD13, AKT2, PSG1,
YPEL3, TBX6, PPP4C, ZNF420, MAPK3, GDPD3, CEACAM6, SMG1P5, PCAT19, ZNF790-AS1, ZNF790, CLASP2, FBXL2, ZNF780A, ZNF780B, PSMC4, ZNF546, FBL, TSLIG3C, RASGRP4, LRFN3, HCST, TYROBP, ZNF565, ZNF146,
MRPS12, SARS2, ZNF573, ZNF860, LOC644554, LOC100631378, QTGAL, CD2BP2, FBXO17, WDR87, ZFP30, GADL1, ZNF689, ZNF688, ZNF764, ZNF785, LOC728752, LGALS4, ZEB2-AS1, NEK10, UBP1

Low copy number (319):
THSD4, SMCO4, MXRA7, SACK1F, SBNO1, CRACDL, CYP4X1, CYP4F11, PRR5-ARHGAP8, MOCOS, CHFR, MIR509-1, MIR510, MIR509-3, MIR509-2, MIR506, MIR507, MIR508, MIR514B, ACACB, KIAA1217, MIR891B, MIR890, MIR891A, MIR888,
MIR892A, MIR892B, MIR514A2, MIR514A3, SHLD2, SLC9A9, SGPP2, KDM6A, ARSB, KLF12, MIR514A1, CLEC4G, CD209, CLEC4GP1, GUSBP15, MAPK4, FCER2, TRAPPC5, MCEMP1, CLEC4M, STXBP2, PCP2, RETN, PET100, XAB2,
LOC100128573, ANKRA2, BTF3, UTP15, FOXD1, TMEM174, ENC1, GCNT4, HEXB, MBD3L2, MBD3L4, MBD3L5, MBD3L3, ZNF557, CAMSAP3, EVI5L, LYPLA2P2, FLJ22184, SAXO5, ZNF358, TMEM171, MIR4804, MIR4803, GFM2, NSA2,
FLJ25758, CTXN1, TIMM44, MAP1B, ARHGEF18, PEX11G, TNPO1, MCOLN1, EHHADH-AS1, C3orf70, PTCD2, MRPS27, ELAVL1, PMCHL2, GTF2H2B, SMA4, SERF1B, SERF1A, SMN1, SMN2, SNORA47, ZBED3, CRHBP, AGGF1, S100Z,
ACSBG2, ALKBH7, PSPN, CLPP, F2R, NCRUPAR, LINC01060, FAM169A, INSR, OTP, DLC1, LRRC8E, SNAPC2, TGFBR3L, POLK, POC5, HMGCR, F2RL2, FCHO2, EHHADH, ACER1, NRTN, NDUFA11, MLLT1, PRR22,
CATSPERD, MICOS13, HSD11B1L, RPL36, LONP1, CAPS, VMAC, GTF2F1, MIR3940, KHSRP, SH2D3A, GPR108, TRIP10, MCCC2, WDR41, ADGRE4P, ZCCHC9, TNFSF14, ZBED3-AS1, SAFB2, TUBB4A, DUS3L, DENND1C, CRB3, LOC100128568,
RANBP3, SLC25A41, SLC25A23, ZNRF4, RFX2, C3, VAV1, TBCA, SCAMP1, MAP2K7, PTPRG, FAM151B, MIR4747, PNPLA6, MTRNR2L2, DHFR, BDP1, CD70, TINCR, RPS23, TNFSF9, UHRF1, KGD4, CDK7, CCDC125,
CENPH, TAF9, CCNB1, F2RL1, BHMT, BHMT2, DMGDH, MIR5003, TMIGD2, FSD1, SHD, CMYA5, MPND, TENT2, ZNF366, STAP2, PTPRS, PLIN3, TICAM1, SLC30A5, ANKRD34B, LOC644936, SPZ1, ZNF595, LRG1,
JMY, PLIN4, ATP6AP1L, FUT6, SEMA6B, MARVELD2, RAD17, MIR3977, SCARNA18, LOC100289673, ANKRD31, LHFPL2, ACOT12, DPP9, MIR7-3, MIR7-3HG, DPP9-AS1, EBI3, SH3GL1, TIPE1, MYDGF, ZFYVE16, ARRDC5, MSH3, MIR4746,
THBS4, GOLGA6L9, RPS17, SAFB, FUT3, FUT5, TMEM167A, CD180, CERT1, RASGRF2, YJU2, ZNF718, GIN1, PLIN5, CHAF1A, LINC01023, MTX3, ACOT11, ANKRD24, CREB3L3, SIRT6, ARHGEF28, CKMT2, PPIP5K2, MACIR,
HOMER1, HDGFL2, SREK1IP1, SHISAL2B, EPB41L4A-AS2, CKMT2-AS1, AP3B1, SLC25A46, ATG12, CDO1, NLN, NUDT12, CENPK, PPWD1, LOC100303749, TRAPPC13, TRIM23, XRCC4, RGS7BP, PAM, EPB41L4A-AS1, SNORA13, DIMT1, TMED7, TMED7-TICAM2,
TICAM2, HTR1A, HAPLN1, MAN2A1, ARL14EPL, TMEM232, SGTB, CRSP8P, STARD4, SLCO4C1, TSLP, ST8SIA4, NREP-AS1, KIF2A, CCDC112, TSSK1B, FEM1C, AP3S1, YTHDC2, LVRN, PGGT1B, TRIM36, NBPF22P, ERBIN, SLCO6A1,
UBXN6, LINC00992, MAP2K2, LRRC70, MIR583, RNF180, EDIL3, SSBP2, PDE8B, DCP2, SERINC5, CAMK4, SNORD138, COX7C, PCSK1, ADGRE1, NREP, LOC100133050, CCNH
